# post-translational protein targeting to membrane, translocation

Organism: Macaca mulatta
Source: Gene Ontology annotations
Aspect: biological process
Evidence codes: IBA biological aspect of ancestor; IEA electronic annotation

The process in which a protein translocates through the ER membrane posttranslationally.

Genes annotated directly (6):
- SEC61B (SEC61 translocon subunit beta): involved in, IBA
- SEC62 (SEC62 homolog, preprotein translocation factor): involved in, IBA; IEA
- SEC63 (SEC63 homolog, protein translocation regulator): involved in, IEA
- SEC61G (SEC61 translocon subunit gamma): involved in, IBA
- HSPA5 (heat shock protein family A (Hsp70) member 5): involved in, IEA
- SEC61A1 (SEC61 translocon subunit alpha 1): involved in, IBA; IEA

Identifier: GO:0031204
Synonyms: posttranslational protein membrane targeting, translocation; posttranslational protein targeting to membrane, translocation; protein translocation during posttranslational protein targeting to membrane
Parent terms: is a intracellular protein transmembrane transport; part of post-translational protein targeting to endoplasmic reticulum membrane
